GO term: regulation of interleukin-6 production
Species: Homo sapiens
Database: Gene Ontology annotations
Description: Any process that modulates the frequency, rate, or extent of interleukin-6 production.
Identifier: GO:0032675
Synonyms: regulation of IL-6 production
Parent terms: is a regulation of cytokine production
Regulates: regulates interleukin-6 production
Child terms with annotated genes: negative regulation of interleukin-6 production (60); positive regulation of interleukin-6 production (91)
Aspect: biological process
Evidence codes: IDA direct assay; IEA electronic annotation; IMP mutant phenotype; ISS sequence or structural similarity

Genes annotated directly (10):
- AFAP1L2 (actin filament associated protein 1 like 2): involved in, IDA PMID:17412687
- EOLA1 (endothelium and lymphocyte associated ASCH domain 1): involved in, IDA PMID:24916366
- MAPKAPK2 (MAPK activated protein kinase 2): involved in, ISS; IEA
- CD47 (CD47 molecule): involved in, IMP (occurs in dendritic cell) PMID:11509594
- MIR361 (microRNA 361): involved in, IDA (occurs in macrophage derived foam cell) PMID:28444107
- IL17F (interleukin 17F): involved in, IDA PMID:11574464
- CAPN2 (calpain 2): involved in, IEA
- TREM2 (triggering receptor expressed on myeloid cells 2): involved in, IEA; ISS (occurs in microglial cell; has input IL6) PMID:29518356
- HLA-B (major histocompatibility complex, class I, B): involved in, IMP PMID:20008523
- SIRPA (signal regulatory protein alpha): involved in, ISS (occurs in macrophage; part of cellular response to lipopolysaccharide)

Further genes annotated to more specific terms (147):
- IL6R (interleukin 6 receptor)
- TLR7 (toll like receptor 7)
- TYROBP (transmembrane immune signaling adaptor TYROBP)
- PLCG2 (phospholipase C gamma 2)
- ARRB1 (arrestin beta 1)
- LILRB2 (leukocyte immunoglobulin like receptor B2)
- IL27RA (interleukin 27 receptor subunit alpha)
- SELENOK (selenoprotein K)
- EREG (epiregulin)
- CX3CL1 (C-X3-C motif chemokine ligand 1)
- CD200R1 (CD200 receptor 1)
- HSPD1 (heat shock protein family D (Hsp60) member 1)
- LBP (lipopolysaccharide binding protein)
- CSK (C-terminal Src kinase)
- ISL1 (ISL LIM homeobox 1)
- C5AR2 (complement C5a receptor 2)
- AIF1 (allograft inflammatory factor 1)
- ARRB2 (arrestin beta 2)
- IFIH1 (interferon induced with helicase C domain 1)
- HMGB1 (high mobility group box 1)
- LGALS9 (galectin 9)
- NOD2 (nucleotide binding oligomerization domain containing 2)
- BTK (Bruton tyrosine kinase)
- IL17RA (interleukin 17 receptor A)
- C1QTNF3 (C1q and TNF related 3)
- MIR144 (microRNA 144)
- NOS2 (nitric oxide synthase 2)
- TIRAP (TIR domain containing adaptor protein)
- TGFB1 (transforming growth factor beta 1)
- DHX35 (DEAH-box helicase 35)
- TLR6 (toll like receptor 6)
- TNFSF4 (TNF superfamily member 4)
- PTPN6 (protein tyrosine phosphatase non-receptor type 6)
- NR1H4 (nuclear receptor subfamily 1 group H member 4)
- MIR217 (microRNA 217)
- ARID5A (AT-rich interaction domain 5A)
- BSG (basigin (Ok blood group))
- RIPK2 (receptor interacting serine/threonine kinase 2)
- LILRA2 (leukocyte immunoglobulin like receptor A2)
- NLRC3 (NLR family CARD domain containing 3)
- MIR92A1 (microRNA 92a-1)
- TNFAIP3 (TNF alpha induced protein 3)
- NMB (neuromedin B)
- MIR365A (microRNA 365a)
- POU2AF1 (POU class 2 homeobox associating factor 1)
- AKIRIN2 (akirin 2)
- IL17D (interleukin 17D)
- PTPN22 (protein tyrosine phosphatase non-receptor type 22)
- SETD4 (SET domain containing 4)
- APP (amyloid beta precursor protein)
- IL17RC (interleukin 17 receptor C)
- MIR19B1 (microRNA 19b-1)
- IL6 (interleukin 6)
- IL37 (interleukin 37)
- NCKAP1L (NCK associated protein 1 like)
- ZC3H12A (zinc finger CCCH-type containing 12A)
- FOXJ1 (forkhead box J1)
- TLR4 (toll like receptor 4)
- GBA1 (glucosylceramidase beta 1)
- CYBA (cytochrome b-245 alpha chain)
- IL1RAP (interleukin 1 receptor accessory protein)
- RAB7B (RAB7B, member RAS oncogene family)
- PYCARD (PYD and CARD domain containing)
- IL17A (interleukin 17A)
- RIGI (RNA sensor RIG-I)
- BCL10 (BCL10 immune signaling adaptor)
- LAPTM5 (lysosomal protein transmembrane 5)
- ORM1 (orosomucoid 1)
- MIR338 (microRNA 338)
- MIR195 (microRNA 195)
- CD74 (CD74 molecule)
- MIR105-1 (microRNA 105-1)
- STAT3 (signal transducer and activator of transcription 3)
- IFNG (interferon gamma)
- DEFB124 (defensin beta 124)
- DHX9 (DExH-box helicase 9)
- CARD9 (caspase recruitment domain family member 9)
- IL16 (interleukin 16)
- HAVCR2 (hepatitis A virus cellular receptor 2)
- IRAK3 (interleukin 1 receptor associated kinase 3)
- MIR132 (microRNA 132)
- MIR708 (microRNA 708)
- NLRP10 (NLR family pyrin domain containing 10)
- TLR8 (toll like receptor 8)
- UCN (urocortin)
- MAVS (mitochondrial antiviral signaling protein)
- SIGLEC16 (sialic acid binding Ig like lectin 16 (gene/pseudogene))
- TLR9 (toll like receptor 9)
- RELA (RELA proto-oncogene, NF-kB subunit)
- MIR98 (microRNA 98)
- SYK (spleen associated tyrosine kinase)
- NMBR (neuromedin B receptor)
- MIR657 (microRNA 657)
- MIR181A2 (microRNA 181a-2)
- MIR26A1 (microRNA 26a-1)
- TSLP (thymic stromal lymphopoietin)
- LPL (lipoprotein lipase)
- LILRA5 (leukocyte immunoglobulin like receptor A5)
- WNT5A (Wnt family member 5A)
- TRPV4 (transient receptor potential cation channel subfamily V member 4)
- LILRB4 (leukocyte immunoglobulin like receptor B4)
- BPI (bactericidal permeability increasing protein)
- TLR1 (toll like receptor 1)
- GHSR (growth hormone secretagogue receptor)
- MIR766 (microRNA 766)
- CLEC7A (C-type lectin domain containing 7A)
- KLF2 (KLF transcription factor 2)
- HYAL2 (hyaluronidase 2)
- XBP1 (X-box binding protein 1)
- F2R (coagulation factor II thrombin receptor)
- TLR2 (toll like receptor 2)
- HMGB1P1 (high mobility group box 1 pseudogene 1)
- POU2F2 (POU class 2 homeobox 2)
- GAS6 (growth arrest specific 6)
- TWIST1 (twist family bHLH transcription factor 1)
- SCIMP (SLP adaptor and CSK interacting membrane protein)
- MYD88 (MYD88 innate immune signal transduction adaptor)
- IL33 (interleukin 33)
- MIR204 (microRNA 204)
- AGER (advanced glycosylation end-product specific receptor)
- C1QTNF4 (C1q and TNF related 4)
- IL10 (interleukin 10)
- SYT11 (synaptotagmin 11)
- MAPK13 (mitogen-activated protein kinase 13)
- TLR3 (toll like receptor 3)
- SOCS5 (suppressor of cytokine signaling 5)
- IL1B (interleukin 1 beta)
- TNF (tumor necrosis factor)
- SPHK2 (sphingosine kinase 2)
- GHRL (ghrelin and obestatin prepropeptide)
- CD24 (CD24 molecule)
- MIR101-1 (microRNA 101-1)
- MIR140 (microRNA 140)
- ARHGEF2 (Rho/Rac guanine nucleotide exchange factor 2)
- INAVA (innate immunity activator)
- SELENOS (selenoprotein S)
- MIR149 (microRNA 149)
- NLRP12 (NLR family pyrin domain containing 12)
- MIR146A (microRNA 146a)
- SLAMF1 (signaling lymphocytic activation molecule family member 1)
- CD200 (CD200 molecule)
- IL1A (interleukin 1 alpha)
- MIR206 (microRNA 206)
- ELF4 (E74 like ETS transcription factor 4)
- F2RL1 (F2R like trypsin receptor 1)
- MIR19A (microRNA 19a)
- LEP (leptin)
